# glycine amidinotransferase activity

Organism: Canis lupus familiaris
Source: Gene Ontology annotations
Aspect: molecular function
Evidence codes: IBA biological aspect of ancestor; IEA electronic annotation

Catalysis of the reaction: L-arginine + glycine = L-ornithine + guanidinoacetate.

Genes annotated directly (1):
- GATM (glycine amidinotransferase): enables, IEA; IBA

Identifier: GO:0015068
Parent terms: is a amidinotransferase activity
